PMC3443235-pone.0044988.s004.xls-down 2 Mg Glu Vs 6 Mg Glu 1106-TargetID
Homo sapiens, Enrichr library Rummagene signatures

Study: PMC3443235
Set type: gene sets mined from supplementary tables of open-access papers
Resource: https://rummagene.com/

Labelled down (130):
EPRS1, RAPSN, RIOK3, HOXD11, TMEM54, IFITM3, CTNS, KRT7, IGSF6, CDON, ATF3, CAMK2D, TOP1MT, ACTN2, ALOXE3, ACBD4, NT5C1B, ALX3, RASA1, INPP4A, TXK, TNIP2, POLL, TIMP1, CITED1,
PPFIBP1, PRKG1, FBXW7, AQP5, WDR45B, KCNS1, PDZRN3, ARID1A, CCNG1, TPM2, INSIG1, STAU1, SRC, KCNA1, AMPH, EFNB2, PLEC, PEX3, PPARGC1A, PSMD11, PTGS1, AP1G2, CREG2, MYLIP, DPPA5,
TNR, P2RX6, CERS2, RFC1, FRRS1, NINJ2, RBPJ, MFGE8, IFITM2, CPEB1, AVPR1A, MATK, CLIP2, PROK2, ADPRHL1, AQP8, BLOC1S6, ZDHHC12, RFXAP, LIMK2, AFF2, GCDH, LIN28A, RCE1, ADAMTS17,
MRPS31, RPAP1, PNPO, TNFRSF1A, DUSP4, BMP5, RPRM, MUSK, BRCA2, FABP3, SESN1, CSPG5, BCL9, CTRB2, UCHL3, ARTN, LGALS8, CKMT2, PPP3CA, AGER, PSMB10, CERK, SULF1, H2AC4, PHLDA2,
MFN2, KIFAP3, CARTPT, MRPL55, WNT5A, EPHX1, GNAS, EPHB3, SLC4A1, RFX1, LRSAM1, H2AC8, PPP1R8, CDKN1A, BTG1, GBA2, IRF3, TMEM102, GPR156, POLR3G, NT5C1B-RDH14, CTRB1, GDF15, ARRB1, ADAM8,
CPEB4, CPSF4, DAPK2, SYT7, NDRG4
